encephalitis
Caenorhabditis elegans, Alliance of Genome Resources disease annotations

A brain disease that is characterized as an acute inflammation of the brain with flu-like symptoms.

Identifier: DOID:9588
Synonyms: brain inflammation; Rasmussen's Syndrome; Rasmussen encephalitis; Rasmussen syndrome
Parent terms: is a Inflammation; is a brain disease
Child terms with annotated genes: Infectious Encephalitis (5)
Evidence codes: IEA electronic annotation

Associated genes (4):
- glb-13 (Globin-related protein glb-13): marker via orthology, IEA based on Ngb (Rno)
- glb-7 (Globin domain-containing protein): marker via orthology, IEA based on Ngb (Rno)
- F35A5.1 (Titin-like): marker via orthology, IEA based on NEFH (Hsa)
- syf-2 (Pre-mRNA-splicing factor syf-2): marker via orthology, IEA based on Syf2 (Rno)

Further genes annotated to more specific terms (5):
acn-1 bec-1 K03B8.6 rfc-1 trf-1
